vasculature development
Homo sapiens, Gene Ontology annotations

The process whose specific outcome is the progression of the vasculature over time, from its formation to the mature structure. The vasculature is an interconnected tubular multi-tissue structure that contains fluid that is actively transported around the organism.

Identifier: GO:0001944
Parent terms: is a system development; is a animal gross anatomical part developmental process; part of circulatory system development
Child terms with annotated genes: blood vessel development (312); lymph vessel development (19); vascular associated smooth muscle cell differentiation (15); lung vasculature development (8); retina vasculature development in camera-type eye (10); cerebellum vasculature development (1); renal system vasculature development (22)
Aspect: biological process
Further genes annotated only to more specific terms: 314
Evidence codes: IDA direct assay; IEA electronic annotation; ISS sequence or structural similarity; TAS traceable author statement

Genes annotated directly (9):
- APLNR (apelin receptor): involved in, ISS (occurs in yolk sac); IEA
- CALCA (calcitonin related polypeptide alpha): involved in, IDA PMID:17267696
- FBXW7 (F-box and WD repeat domain containing 7): involved in, TAS PMID:21123947
- FLT4 (fms related receptor tyrosine kinase 4): involved in, ISS; IEA
- NOTCH4 (notch receptor 4): involved in, ISS
- PIK3CA (phosphatidylinositol-4,5-bisphosphate 3-kinase catalytic subunit alpha): involved in, TAS PMID:19200708
- SOX18 (SRY-box transcription factor 18): involved in, ISS
- STK11 (serine/threonine kinase 11): involved in, ISS; IEA
- TCF21 (transcription factor 21): involved in, ISS

Genes annotated directly: involved in, IEA (6):
UNC13D, EDN2, KDR, BMPR2, GP6, BLOC1S6
